# familial hypocalciuric hypercalcemia 1

Organism: Mus musculus
Source: Rat Genome Database disease ontology annotations
Evidence codes: IAGP association of genotype and phenotype; IMP mutant phenotype; ISO sequence orthology

A familial hypocalciuric hypercalcemia that has material basis in heterozygous loss-of-function mutations in the CASR gene on chromosome 3q21.

Genes annotated directly (1):
- Casr (calcium-sensing receptor): IAGP from MouseDO; IMP PMID:7493018; ISO from ClinVar PMID:10843194; 4 more | susceptibility, ISO from OMIM

Identifier: DOID:0060700
Synonyms: familial benign hypercalcemia 1; familial benign hypercalcemia type 1; familial hypocalciuric hypercalcemia, type 1; familial hypocalciuric hypercalcemia, type I; FBH1; FHH1
Parent terms: is a familial hypocalciuric hypercalcemia
